Organism: Mus musculus
Source: Alliance of Genome Resources disease annotations
Evidence codes: IEA electronic annotation; TAS traceable author statement

Associated genes (40):
- Abcb1a (ATP-binding cassette, sub-family B member 1A): implicated via orthology, IEA based on ABCB1 (Hsa)
- Abcb1b (ATP-binding cassette, sub-family B member 1B): implicated via orthology, IEA based on ABCB1 (Hsa)
- Ackr1 (atypical chemokine receptor 1): implicated via orthology, IEA based on ACKR1 (Hsa)
- Ank1 (ankyrin 1, erythroid): implicated, TAS (Ank1<nb>) PMID:1832936; TAS (Ank1<MRI23420>) PMID:22723917
- Apoe (apolipoprotein E): implicated via orthology, IEA based on APOE (Hsa)
- Aqp4 (aquaporin 4): implicated, TAS (Aqp4<tm1.1Lmno>) PMID:23277579
- Cbs (cystathionine beta-synthase): implicated via orthology, IEA based on CBS (Hsa)
- Cd163 (CD163 antigen): marker via orthology, IEA based on CD163 (Hsa)
- Cd36 (CD36 molecule): implicated via orthology, IEA based on CD36 (Hsa)
- Cish (cytokine inducible SH2-containing protein): implicated via orthology, IEA based on CISH (Hsa)
- Cr1l (complement C3b/C4b receptor 1 like): implicated via orthology, IEA based on CR1 (Hsa)
- Ctla4 (cytotoxic T-lymphocyte-associated protein 4): marker via orthology, IEA based on CTLA4 (Hsa)
- Ephb3 (Eph receptor B3): marker via orthology, IEA based on Ephb3 (Rno)
- Fcgr2b (Fc receptor, IgG, low affinity IIb): implicated, TAS (Fcgr2b<tm1Ttk>) PMID:17435165 | implicated via orthology, IEA based on FCGR2A (Hsa); IEA based on FCGR2A (Hsa), FCGR2B (Hsa)
- Fcgr3 (Fc receptor, IgG, low affinity III): implicated via orthology, IEA based on FCGR2A (Hsa)
- Foxp3 (forkhead box P3): marker via orthology, IEA based on FOXP3 (Hsa)
- G6pd2 (glucose-6-phosphate dehydrogenase 2): implicated via orthology, IEA based on G6PD (Hsa)
- G6pdx (glucose-6-phosphate dehydrogenase X-linked): implicated via orthology, IEA based on G6PD (Hsa)
- Gypa (glycophorin A): implicated via orthology, IEA based on GYPA (Hsa), GYPB (Hsa)
- Gypc (glycophorin C): implicated via orthology, IEA based on GYPC (Hsa)
- Hbb-b1 (hemoglobin, beta adult major chain): implicated via orthology, IEA based on HBB (Hsa)
- Hbb-b2 (hemoglobin, beta adult minor chain): implicated via orthology, IEA based on HBB (Hsa)
- Hbb-bh2 (hemoglobin beta, bh2): implicated via orthology, IEA based on HBB (Hsa)
- Hbb-bs (hemoglobin, beta adult s chain): implicated via orthology, IEA based on HBB (Hsa)
- Hbb-bt (hemoglobin, beta adult t chain): implicated via orthology, IEA based on HBB (Hsa)
- Hmox1 (heme oxygenase 1): implicated, TAS (Hmox1<tm1Mlee>) PMID:19706490
- Icam1 (intercellular adhesion molecule 1): implicated via orthology, IEA based on ICAM1 (Hsa) | implicated, TAS (Icam1<tm1Bay>) PMID:12769195
- Ifng (interferon gamma): implicated, TAS (Ifng<tm1Ts>) PMID:22723523
- Kir3dl1 (killer cell immunoglobulin-like receptor, three domains, long cytoplasmic tail, 1): implicated via orthology, IEA based on KIR3DL1 (Hsa), KIR3DS1 (Hsa)
- Kir3dl2 (killer cell immunoglobulin-like receptor, three domains, long cytoplasmic tail, 2): implicated via orthology, IEA based on KIR3DL1 (Hsa), KIR3DS1 (Hsa)
- Ncr3-ps (natural cytotoxicity triggering receptor 3, pseudogene): implicated via orthology, IEA based on NCR3 (Hsa)
- Nos2 (nitric oxide synthase 2, inducible): implicated via orthology, IEA based on NOS2 (Hsa)
- Pklr (pyruvate kinase liver and red blood cell): implicated, TAS (Pklr<char4>) PMID:17466543; TAS (Pklr<char4>) PMID:14595440 | implicated via orthology, IEA based on PKLR (Hsa)
- Procr (protein C receptor, endothelial): marker via orthology, IEA based on PROCR (Hsa)
- Slc19a1 (solute carrier family 19 (folate transporter), member 1): implicated via orthology, IEA based on SLC19A1 (Hsa)
- Slc4a1 (solute carrier family 4 (anion exchanger), member 1): implicated via orthology, IEA based on SLC4A1 (Hsa)
- Tbx21 (T-box 21): marker via orthology, IEA based on TBX21 (Hsa)
- Tirap (toll-interleukin 1 receptor (TIR) domain-containing adaptor protein): implicated via orthology, IEA based on TIRAP (Hsa)
- Tnf (tumor necrosis factor): implicated via orthology, IEA based on TNF (Hsa)
- Trem1 (triggering receptor expressed on myeloid cells 1): marker via orthology, IEA based on TREM1 (Hsa)

Further genes annotated to more specific terms (20):
Abo, Ace2, Adamts13, Cast, Ccl4, Cyp2c29, Cyp2c37, Cyp2c38, Cyp2c39, Cyp2c50, Gstp1, Gstp2, Gstp3, H2-Ab1, Hp, Il10, Il13, Mbl2, Mir146, Nrg1

Disease: malaria
A parasitic protozoa infectious disease characterized as a vector-borne infectious disease caused by the presence of protozoan parasites of the genus Plasmodium in the red blood cells, transmitted from an infected to an uninfected individual by the bite of anopheline mosquitoes, and characterized by periodic attacks of chills and fever that coincide with mass destruction of blood cells and the release of toxic substances by the parasite at the end of each reproductive cycle.
Identifier: DOID:12365
Synonyms: ICAM1-RELATED CONDITION; induced malaria; MALS; marsh fever; NCR3-RELATED CONDITION; NOS2-RELATED CONDITION
Parent terms: is a parasitic infectious disease; is a parasitic protozoa infectious disease
Child terms with annotated genes: Plasmodium vivax malaria (1); Plasmodium falciparum malaria (23); cerebral malaria (2)
